Transcription factor: Dll (Distal-less)
Organism: Drosophila melanogaster
Source: TFLink, small-scale evidence

Targets (3):
- bab2 (bric a brac 2): electrophoretic mobility shift assay [REDfly]; PMID 23825964, 20965965
- Dll (Distal-less): electrophoretic mobility shift assay [REDfly]; PMID 20965965, 18194655
- ss (spineless): electrophoretic mobility shift assay [REDfly]; PMID 20965965, 20727877; electrophoretic mobility shift assay [REDfly]; PMID 20965965, 20727877
